mmu-miR-6988-3p
Mus musculus, DIANA-TarBase v9

Targets supported by HITS-CLIP (10):
- Ube2o (ubiquitin-conjugating enzyme E2O)
- Kmt2e (lysine (K)-specific methyltransferase 2E)
- Notch1 (notch 1)
- C2cd5 (C2 calcium-dependent domain containing 5)
- Fam8a1 (family with sequence similarity 8, member A1)
- Snd1 (staphylococcal nuclease and tudor domain containing 1)
- Shprh (SNF2 histone linker PHD RING helicase)
- Ncoa3 (nuclear receptor coactivator 3)
- Agfg1 (ArfGAP with FG repeats 1)
- Ppp1r8 (protein phosphatase 1, regulatory subunit 8)
